Organism: Mus musculus
Source: miEAA, miRTarBase mature

microRNAs (1):
- mmu-miR-34b-5p

microRNA set: Mfsd2a
